GO term: forebrain morphogenesis
Species: Bos taurus
Database: Gene Ontology annotations
Description: The process in which the anatomical structures of the forebrain are generated and organized. The forebrain is the anterior of the three primary divisions of the developing chordate brain or the corresponding part of the adult brain (in vertebrates, includes especially the cerebral hemispheres, the thalamus, and the hypothalamus and especially in higher vertebrates is the main control center for sensory and associative information processing, visceral functions, and voluntary motor functions).
Identifier: GO:0048853
Synonyms: prosencephalon morphogenesis
Parent terms: is a anatomical structure morphogenesis; part of forebrain development; part of brain morphogenesis
Aspect: biological process
Evidence codes: IEA electronic annotation

Genes annotated directly (2):
- SMO (smoothened, frizzled class receptor): involved in, IEA
- TUBA1A (tubulin, alpha 1a): involved in, IEA
